Disease: autosomal recessive limb-girdle muscular dystrophy type 2Z
Species: Danio rerio
Database: Alliance of Genome Resources disease annotations
Description: An autosomal recessive limb-girdle muscular dystrophy that is characterized by young-adult onset of slowly progressive proximal upper and lower limb muscle weakness and atrophy and that has material basis in homozygous mutation in the POGLUT1 gene on chromosome 3q13.
Identifier: DOID:0080762
Synonyms: AUTOSOMAL RECESSIVE LIMB-GIRDLE MUSCULAR DYSTROPHY TYPE 2R1; LGMD2Z; LGMDR21; LGMD type 2Z; limb-girdle muscular dystrophy 21; limb-girdle muscular dystrophy type 2Z
Parent terms: is a autosomal recessive limb-girdle muscular dystrophy
Evidence codes: IEA electronic annotation

Associated genes (1):
- poglut1 (protein O-glucosyltransferase 1): implicated via orthology, IEA based on POGLUT1 (Hsa)
